Organism: Homo sapiens
Source: Gene Ontology annotations
Aspect: biological process
Evidence codes: IEA electronic annotation

Genes annotated directly (1):
- REDIC1 (regulator of DNA class I crossover intermediates 1): involved in, IEA

GO term: positive regulation of synaptonemal complex assembly
Any process that activates or increases the frequency, rate or extent of synaptonemal complex assembly.
Identifier: GO:1905088
Synonyms: positive regulation of synaptonemal complex formation; up regulation of synaptonemal complex assembly; up regulation of synaptonemal complex formation; up-regulation of synaptonemal complex assembly; up-regulation of synaptonemal complex formation; upregulation of synaptonemal complex assembly
Parent terms: is a positive regulation of cellular component biogenesis; is a positive regulation of cell cycle process; is a regulation of synaptonemal complex assembly; is a positive regulation of reproductive process; is a positive regulation of chromosome organization
Regulates: positively regulates synaptonemal complex assembly
